Gene list: HCT 15
Species: Homo sapiens
Database: Enrichr library DepMap WG CRISPR Screens Sanger CellLines 2019
Set type: genes whose CRISPR knockout reduces the fitness of a cancer cell line
Resource: https://depmap.org/

Genes (594):
AAR2, ACAT1, ACER1, ACLY, ACSL4, ACTB, ACTR8, ADAM21, ADAR, AHCY, AKTIP, ALG13, AMD1, AMY1B, ANKRD36, ANLN, AP1S2, ARFRP1, ARHGAP11A, ARHGAP11B, ARHGAP19, ARMCX6, ASCC3, ATAD1, ATIC,
ATL2, ATP5F1B, ATP5MF, ATP5MGL, ATP5PD, BAK1, BAP1, BCAP29, BDP1, BIRC2, BIRC6, BORA, BRAT1, BRCA2, BRD8, BSG, BTAF1, BUD13, C14orf39, C9orf78, CACYBP, CAD, CCAR1, CCDC12, CCDC144NL,
CCDC174, CCDC86, CCNB1, CD86, CDAN1, CDIPT, CDK12, CDRT15, CENATAC, CFAP20, CFL1, CFLAR, CHCHD3, CHORDC1, CHPT1, CIAO2A, CIRSR, CLASRP, CLEC18C, CLPB, CLUH, CMTR1, CNIH1, CNOT1, COG1,
COG3, COG4, COQ4, COX16, COX20, COX4I1, COX6B1, COX6C, COX8A, COXFA4, CREBBP, CRIPT, CRLS1, CS, CSTF1, CTNNB1, CTU1, CTU2, CYB5R4, CYP4F2, DAP, DARS2, DCP2, DCTN4, DDX1,
DDX28, DDX51, DEFB103A, DEFB103B, DEFB125, DEFB128, DELE1, DHODH, DHPS, DHX35, DIDO1, DIS3, DLD, DMAC1, DNAI4, DNAJA1, DNAJA2, DNAJC11, DNLZ, DNM1L, DNMT1, DOHH, DPAGT1, DPY30, DRD5,
DRICH1, DROSHA, DSTN, DYDC1, E2F6, E4F1, EAPP, EEF1G, EEF2KMT, EIF2AK1, EIF2B1, EIF3H, EIF4G1, EIF4G2, ELMOD2, ELOF1, ELP2, ELP5, ELP6, EMC3, EMC7, ENO1, EXOC1, EXOC2, EXOC5,
FAHD2B, FAM168A, FAM25A, FAM50A, FAM9B, FAR2, FBLIM1, FBXO42, FBXW10B, FCGR1A, FCHO2, FDXR, FKBPL, FNBP4, FNTB, FPGS, FTSJ3, FXN, GABPB1, GADD45GIP1, GAPDH, GAR1, GART, GATB, GBE1,
GEMIN2, GET3, GFER, GFM1, GHITM, GLRX3, GLRX5, GML, GMNN, GNB1L, GPATCH1, GPI, GRAP, GRAPL, GTF2H2, GTF3C3, GTF3C4, GTF3C5, GTPBP8, GTSE1, GZMH, H2AC4, H2AZ1, H2BC18, H2BC21,
HBS1L, HCCS, HK2, HMG20A, HMGN5, HNRNPA1, HNRNPA1L2, HNRNPA3, HNRNPM, HSCB, HSPD1, HTRA2, HUS1, HUWE1, IGLON5, IMPDH2, INTS10, INTS13, INTS15, INTS5, IPO7, ISCA1, ISCA2, ISY1-RAB43, IVNS1ABP,
KCTD10, KCTD9, KIAA2013, KNTC1, KRT12, KRT81, KRT86, KRTAP5-8, KRTAP9-2, KRTAP9-6, KTI12, KXD1, LAGE3, LCE2B, LCE5A, LGALS9, LIAS, LIMS1, LIMS4, LLPH, LY75-CD302, LYRM7, LYZL2, MALL, MARS2,
MBTPS1, MBTPS2, MCMBP, MED12, MED19, MED29, METAP1, METAP2, METTL17, MICOS10, MIPEP, MIS18BP1, MIXL1, MLX, MMGT1, MMS19, MOCS3, MRGBP, MRM3, MRPL10, MRPL11, MRPL14, MRPL17, MRPL21, MRPL23,
MRPL24, MRPL27, MRPL28, MRPL32, MRPL37, MRPL38, MRPL39, MRPL4, MRPL41, MRPL42, MRPL43, MRPL44, MRPL45, MRPL46, MRPL47, MRPL48, MRPL50, MRPL54, MRPL57, MRPL9, MRPS11, MRPS12, MRPS15, MRPS17, MRPS18A,
MRPS18C, MRPS22, MRPS23, MRPS24, MRPS25, MRPS26, MRPS27, MRPS28, MRPS30, MRPS34, MRPS35, MRPS5, MRPS6, MST1, MSTO1, MT1A, MT1B, MT1H, MTCH2, MTG2, MTHFD1, MTRF1, MTX1, MTX2, MYBL2,
NAA25, NAIP, NAMPT, NBAS, NBPF4, NBPF6, NCF1, NDC1, NDOR1, NDUFA11, NDUFA12, NDUFA13, NDUFA2, NDUFA3, NDUFA5, NDUFA8, NDUFAB1, NDUFAF2, NDUFB4, NDUFB5, NDUFB7, NDUFC2, NDUFS1, NDUFS2, NDUFS5,
NELFA, NF1, NFRKB, NFYB, NGRN, NIPBL, NMT1, NOA1, NOC4L, NOP53, NOTCH2NLA, NRAS, NSMCE4A, NUMA1, NXF1, NXF2, NXT1, OGDH, OIP5, OLA1, ORC3, ORC5, PAF1, PAXBP1, PDSS1,
PELO, PFAS, PFN1, PGAM1, PGK1, PGP, PGS1, PHF20, PIK3CA, PITRM1, PNISR, POLR1E, POLR1G, POLR3G, POLRMT, POTEE, POTEG, PPAN-P2RY11, PPIE, PPIL1, PPP1CA, PPP1R15B, PPP4R3A, PQBP1, PRAC1,
PRAMEF11, PRAMEF7, PRCC, PRDM10, PRKACA, PRKRA, PRP4K, PSMD8, PTBP1, PTGES3, PTMA, PTPMT1, PYURF, QRSL1, RAB1A, RAB1B, RAB28, RAD51D, RAD54L2, RAP1A, RASA4B, RBM10, RBM18, RBM28, RBM48,
RFC1, RFK, RFPL2, RGPD1, RIC1, RIMBP3B, RNASEH2A, RNASEK, RNF103-CHMP3, RNF4, RPAIN, RPL36AL, RPP25L, RPRD1B, RPS19BP1, RPUSD4, RTCB, RTN4IP1, RTRAF, RWDD4, SACK1D, SARS2, SART1, SASS6, SCAP,
SCGB1C1, SDHB, SDHD, SEC23B, SEL1L, SFSWAP, SHQ1, SLC16A1, SLC25A38, SLC30A9, SLC39A10, SLC4A7, SLC6A8, SMG7, SMS, SNAP23, SNRNP48, SOD2, SPANXC, SPATA31J1, SPEF2, SPRED2, SPRR1B, SPRR2G, SRP14,
SRPRB, SRSF6, SSBP1, SSX1, STARD7, STEEP1, SUPT4H1, SURF6, SYT15, TACC3, TAF1D, TAF5, TAF8, TAFAZZIN, TAMM41, TBC1D28, TBCE, TBK1, TCEAL7, TCERG1, TCP11X2, TDG, TELO2, TFAM, TFB2M,
TFEC, TFG, THG1L, TIMCC, TIMM17A, TIMM22, TIMM29, TIMM8A, TIMM8B, TIMMDC1, TKT, TLK2, TMEM11, TMEM230, TMEM258, TMSB15A, TNPO1, TOMM6, TOMM70, TRA2B, TRAF2, TRAPPC2L, TRMT10C, TRPM7, TSEN15,
TSEN2, TSEN54, TSLIG3B, TTC4, TTF1, TTF2, TUBA3D, TUFM, UBA3, UBA6, UBE2D2, UBIAD1, UBXN2B, UGT2A3, UPK3BL1, UQCR10, UQCRC1, UQCRQ, URM1, UROD, USP12, USP36, USP8, UTP23, VCX,
VPS13D, VPS37A, VPS50, VPS72, WDR24, WDR55, WDR7, WDR73, WDR74, WDR83, WNK1, XAGE3, XCL1, XPOT, XRCC3, YARS2, YEATS4, YIPF3, YME1L1, YPEL1, YTHDF2, YWHAE, YY1, ZC3H18, ZFAT,
ZFC3H1, ZFP42, ZMAT5, ZNF141, ZNF143, ZNF236, ZNF479, ZNF519, ZNF730, ZNF814, ZNF823, ZNF83, ZNF90, ZNF91, ZNF98, ZNHIT1, ZNRD2, ZRANB2, ZRSR2
